# NR1I2 (nuclear receptor subfamily 1 group I member 2)

Organism: Homo sapiens
Source: ChEA3 tissue library, ovary
Content: genes co-expressed with the factor in samples of this tissue

Co-expressed genes (300):
PROZ F7 CREB3L3 AL137860.1 GPLD1 LECT2 SLC22A1 PRODH2 F11 CYP2D6 MPPED1 HPD HAAO NPC1L1 TMPRSS6 SERTM2 MOGAT2 APOF GLS2 PKLR ARG1 ADH1A MTND4P20 TTR ANGPTL6
EPHX2 SLC22A7 RBP4 KLKB1 BHMT ADH1B HRG HPX HSD17B6 SERPINA4 SARDH DBH HGFAC RDH16 CPN1 RP1-209B9.2 RBP5 ADH1C ITIH1 ACOX2 TMEM82 HYAL1 RP11-445P17.6 SORD ITIH4
PGLYRP2 ARSL APOA5 TF VTN HAO1 CDO1 CYP4F2 GBP7 C8B TFR2 AMBP APOA2 SULT1A2 GDF7 CD5L ADH6 CYP2A6 C8A KHK G6PC1 INHBC HPR PROC GCGR
GNMT SERPINA1 CYP4A11 SLC28A1 CYP7A1 ASGR1 GDF2 MASP1 GLYCTK ASGR2 C3P1 HJV LDHD CLEC4G ALDH1L1 SULT2A1 F9 SERPINC1 ALDOB FTCD CYP2C8 ASPDH AGT GLYAT AC208162.1
AC225828.1 AC254847.1 SERPINA6 AC236040.1 APOA1 PAH AKR1D1 SLC30A10 GC AC114812.5 PCK1 ABCC6 SMLR1 PON3 PON1 RORC SLC27A5 SLC38A4 NR1I3 MAT1A AGXT ABCG8 FGA CYP27A1 SLC6A1
F2 BHMT2 UPB1 ALDH4A1 AGMAT IGFALS CYP8B1 RP11-1006G14.3 TRABD2B ABAT SLC10A1 OR51A10P ZNF384 KNG1 OR4A12P CHRNA4 APOC3 RP11-72K17.1 RP11-434C1.4 SLC2A2 ADH4 C6 HLF TRAV3 DPYS
LIPC SERPINA7 F10 SLC25A47 OR13K1P ACSM2A SLC38A3 CTC-459F4.7 CIDEB UROC1 TSPAN14 PZP OR2R1P GLRX ITIH3 UGT2B4 APCS DSCAM SERPINA11 GCNT1P3 TAT RP11-345K9.3 KCTD13 STARD10 GCKR
SLCO1B1 ARL2BPP7 UGT1A1 CCND2P1 MLXIPL HSD17B13 RP11-622A1.1 SRD5A2 APOC1 RP5-966M1.6 FCN2 AZGP1 A1BG COLEC11 OIT3 RP11-1267H10.3 KIF6 PFKFB1 INS-IGF2 FUOM AHSG CYP2C9 C8G PRG4 RPL12P1
MST1P2 GPD1 APOB RP4-631H13.5 AFM FETUB DNASE1L3 SERPINF2 ACSM5 GPT MRC1 AGXT2 APOH GSTA2 ASPG BAAT PMPCAP1 AZGP1P1 SLC25A18 UGT1A4 KRT17P8 CPB2 FGL1 APOC4-APOC2 ACADS
HNF4A REEP6 RP11-959F10.6 ORM1 MST1L GREM2 MTARC2 UGT1A5 TTC38 AKR1C4 GNAT1 C4BPA GCK FMO3 SLC16A13 A1CF SLC13A5 CYP2E1 C9 TPPP2 C2orf72 APOA4 HABP2 SNX19P3 RP11-342M3.2
PIPOX CYB5A CYP3A4 FGG SAA4 CPN2 CCS STPG3 PLG CFHR1 CTC-756D1.1 EPPIN SLC39A5 APOC1P1 CDHR5 CCT8P1 KRT74 AOC4P CYP2B6 DMGDH MASP2 CFHR5 TMEM140 RBPMSLP HAMP
FAM149A RP11-478H16.1 ALB OTC CFHR2 DIO1 IYD CHDH UNC5CL ORM2 MBL2 RP11-47A17.2 MTTP UGT1A9 GLYATL1 ABCG5 PPP1R1A OR7E158P RP13-1032I1.10 ACSM2B GHR CD1D MSRB1 ZNF385B MAOA
